Disease: Epidermolysis Bullosa Simplex 7, with Nephropathy and Deafness
Species: Rattus norvegicus
Database: Rat Genome Database disease ontology annotations
Identifier: DOID:9004850
Synonyms: CD151-RELATED CONDITION; EBS7; nephropathy with pretibial epidermolysis bullosa and deafness
Parent terms: is a sensorineural hearing loss; is a epidermolysis bullosa simplex; is a kidney disease
Evidence codes: ISO sequence orthology

Genes annotated directly (1):
- Cd151 (CD151 molecule (Raph blood group)): ISO from CTD; ISO from OMIM; ISO from ClinVar PMID:17576681
